# SRC (SRC proto-oncogene, non-receptor tyrosine kinase) (part 2 of 2)

Organism: Homo sapiens
Source: KEA3, prePPI library
Content: binding partners predicted by PrePPI

Interacting proteins, continued:
MYH6, MYH7, MYH9, MYL1, MYL10, MYL12A, MYL2, MYL3, MYL4, MYL6, MYL6B, MYL7, MYL9, MYLIP, MYLK, MYLK2, MYLK3, MYLK4, MYNN, MYO15B, MYO1E, MYO7B, MYO9B, MYOF, MYOM1,
MYOM2, MYOM3, MYOT, MYPN, MYRF, MYSM1, MZF1, N4BP2, NAA10, NAA15, NAA25, NAA38, NAB1, NAB2, NABP2, NACC1, NACC2, NADK, NAF1, NANS, NAP1L1, NAP1L3, NAPG, NASP, NATD1,
NAV3, NBAS, NBEAL1, NBEAL2, NBN, NBR1, NCAM1, NCAN, NCBP2, NCDN, NCF1, NCF1B, NCF1C, NCF2, NCF4, NCK1, NCK2, NCKIPSD, NCOA1, NCOA2, NCOA3, NCOA5, NCOA6, NCOR1, NCOR2,
NCR1, NCR2, NCS1, NDC1, NDEL1, NDFIP2, NDN, NDNF, NDRG1, NDST1, NDUFA2, NDUFAF1, NDUFAF3, NDUFAF4, NDUFS4, NDUFS6, NDUFS7, NEB, NEBL, NECAB2, NECAB3, NECAP2, NECTIN1, NECTIN2, NECTIN3,
NECTIN4, NEDD4, NEDD4L, NEDD8, NEDD9, NEK1, NEK10, NEK11, NEK2, NEK3, NEK4, NEK5, NEK6, NEK7, NEK8, NEK9, NEMF, NENF, NET1, NETO1, NETO2, NEU4, NEURL1, NEURL1B, NEURL3,
NEXN, NF1, NF2, NFAM1, NFAT5, NFATC1, NFATC4, NFE2, NFE2L2, NFKBIA, NFKBIB, NFKBID, NFKBIL1, NFX1, NFYC, NGEF, NGF, NGFR, NHERF1, NHERF2, NHERF4, NHLRC2, NHLRC3, NHLRC4, NHP2,
NIBAN1, NIBAN2, NIBAN3, NID1, NID2, NIFK, NIM1K, NISCH, NKD1, NKIRAS1, NKIRAS2, NKX2-1, NKX2-2, NKX2-3, NKX2-5, NKX3-1, NKX6-1, NKX6-2, NKX6-3, NLK, NLRP1, NLRP12, NLRP6, NLRX1, NMBR,
NME1, NME6, NMI, NMT1, NMT2, NMUR1, NMUR2, NOA1, NOBOX, NOD1, NOD2, NODAL, NOG, NOL3, NOMO1, NOMO2, NOMO3, NOP56, NOS1, NOS1AP, NOS2, NOS3, NOSTRIN, NOTCH1, NOTCH2,
NOTCH3, NOTCH4, NOVA1, NOVA2, NOX1, NOX3, NOX4, NOX5, NOXA1, NOXO1, NPAS1, NPAS4, NPBWR1, NPBWR2, NPC2, NPFFR1, NPHP1, NPHS1, NPLOC4, NPM1, NPM2, NPM3, NPPA, NPPB, NPPC,
NPR1, NPR2, NPR3, NPSR1, NPTN, NPTXR, NPY1R, NPY2R, NPY4R, NPY5R, NR0B1, NR0B2, NR1H2, NR1H3, NR1H4, NR1I2, NR2E3, NR2F2, NR3C1, NR4A1, NR4A2, NR4A3, NR5A1, NR5A2, NRAP,
NRAS, NRBP1, NRBP2, NRCAM, NRG1, NRG2, NRL, NRP1, NRP2, NRROS, NRTN, NSD1, NSD2, NSD3, NSFL1C, NT5M, NTF3, NTF4, NTM, NTN1, NTN3, NTN5, NTNG1, NTRK1, NTRK2,
NTRK3, NTS, NTSR1, NTSR2, NUAK1, NUAK2, NUB1, NUBP1, NUCB2, NUDC, NUDCD1, NUDCD3, NUDT12, NUDT13, NUDT17, NUDT18, NUDT22, NUDT4, NUMB, NUMBL, NUP210L, NUP43, NUP50, NUP62, NUP98,
NUS1, NXF3, NXF5, NXNL1, NXPE3, NXPH3, NXT2, NYX, OAF, OAS3, OAZ3, OBI1, OBSCN, OBSL1, OC90, OCEL1, OCRL, ODAD2, ODAD4, ODF1, OGA, OGG1, OGN, OGT, OIT3,
OLR1, OMG, ONECUT1, OOEP, OPHN1, OPLAH, OPN1LW, OPN1MW, OPN1SW, OPN3, OPN4, OPN5, OPRD1, OPRL1, OPRM1, OPTC, OR10A2, OR10A3, OR10A4, OR10A6, OR10A7, OR10AD1, OR10AG1, OR10C1, OR10G2,
OR10G3, OR10G4, OR10G7, OR10G8, OR10H1, OR10H2, OR10H3, OR10H4, OR10H5, OR10J1, OR10J3, OR10J5, OR10K2, OR10P1, OR10Q1, OR10R2, OR10T2, OR10V1, OR10Z1, OR11A1, OR11H4, OR12D2, OR12D3, OR13A1, OR13C2,
OR13C4, OR13C5, OR13C8, OR13D1, OR13F1, OR13G1, OR13H1, OR13J1, OR14C36, OR14I1, OR14J1, OR1A2, OR1C1, OR1D2, OR1E1, OR1E2, OR1F1, OR1F2P, OR1G1, OR1I1, OR1J1, OR1J2, OR1K1, OR1L1, OR1M1,
OR1N2, OR1S1, OR1S2, OR2A12, OR2A2, OR2A25, OR2A4, OR2AE1, OR2AG1, OR2AG2, OR2AP1, OR2AT4, OR2B11, OR2B2, OR2B3, OR2B6, OR2C1, OR2C3, OR2D2, OR2D3, OR2F1, OR2F2, OR2H1, OR2H2, OR2J3,
OR2L2, OR2L3, OR2L5, OR2L8, OR2M4, OR2M7, OR2S2, OR2T1, OR2T10, OR2T11, OR2T2, OR2T27, OR2T35, OR2T5, OR2T6, OR2V1, OR2V2, OR2W1, OR2Z1, OR3A1, OR3A3, OR4A16, OR4A47, OR4A5, OR4B1,
OR4C11, OR4C12, OR4C13, OR4C15, OR4C16, OR4C46, OR4C6, OR4D1, OR4D11, OR4D5, OR4D6, OR4E2, OR4F16, OR4F21, OR4F6, OR4K13, OR4K14, OR4K15, OR4K17, OR4M1, OR4M2, OR4N2, OR4P4, OR4X2, OR51A4,
OR51B2, OR51B5, OR51B6, OR51D1, OR51E1, OR51E2, OR51F1, OR51F2, OR51G1, OR51G2, OR51I1, OR51I2, OR51L1, OR51M1, OR51Q1, OR51T1, OR51V1, OR52A1, OR52A5, OR52B4, OR52B6, OR52D1, OR52E2, OR52E4, OR52E6,
OR52E8, OR52I1, OR52I2, OR52K1, OR52K2, OR52L1, OR52M1, OR52N1, OR52N4, OR52R1, OR52W1, OR56A1, OR56A3, OR56A4, OR5A2, OR5AK2, OR5AN1, OR5AU1, OR5B12, OR5B17, OR5B3, OR5C1, OR5D14, OR5D16, OR5F1,
OR5H1, OR5H14, OR5H15, OR5H2, OR5H6, OR5J2, OR5K1, OR5K2, OR5K3, OR5K4, OR5L2, OR5M1, OR5M10, OR5P2, OR5P3, OR5T1, OR5T2, OR5V1, OR6A2, OR6B1, OR6B2, OR6B3, OR6C1, OR6C2, OR6C4,
OR6C6, OR6C65, OR6C68, OR6C74, OR6F1, OR6M1, OR6N1, OR6N2, OR6P1, OR6Q1, OR6S1, OR6V1, OR6X1, OR6Y1, OR7C2, OR7D4, OR7G1, OR7G2, OR8A1, OR8B12, OR8B2, OR8B3, OR8D1, OR8D2, OR8D4,
OR8H1, OR8H3, OR8I2, OR8J1, OR8J3, OR8K1, OR8K3, OR8U3, OR9A2, OR9A4, OR9G1, OR9G4, OR9I1, OR9K2, OR9Q1, OR9Q2, OS9, OSBP2, OSBPL1A, OSBPL5, OSM, OSMR, OSR2, OSTF1, OTOF,
OTOR, OTP, OTUD1, OTX1, OTX2, OVOL1, OVOL3, OXER1, OXSR1, OXT, OXTR, P2RX1, P2RX2, P2RX3, P2RX4, P2RX7, P2RY1, P2RY12, P2RY2, P2RY4, P2RY6, P3H2, P3H3, P4HA1, P4HA2,
PAAF1, PABPC1L2A, PABPC4L, PABPC5, PACS2, PACSIN1, PACSIN2, PACSIN3, PAFAH1B1, PAG1, PAICS, PAK1, PAK2, PAK3, PAK4, PAK5, PAK6, PALLD, PALM2AKAP2, PALS1, PALS2, PAM, PAMR1, PAPLN, PAPPA,
PAPPA2, PARD3, PARD3B, PARD6A, PARD6B, PARD6G, PARP1, PARP11, PARP12, PARP16, PARP3, PARP6, PARVA, PARVB, PASK, PATJ, PATZ1, PAX1, PAX2, PAX3, PAX4, PAX5, PAX6, PAX7, PAX8,
PBK, PBRM1, PBX1, PBX3, PCBP2, PCBP3, PCBP4, PCDH1, PCDH15, PCDH18, PCDH19, PCDH8, PCDHA10, PCDHAC1, PCDHB10, PCDHB11, PCDHB13, PCDHB6, PCDHB9, PCDHGA4, PCDHGC4, PCDHGC5, PCF11, PCGF2, PCGF3,
PCLO, PCOLCE2, PCSK1, PCSK5, PCSK6, PCSK9, PDC, PDCD1, PDCD10, PDCD11, PDCD4, PDCD6, PDCD6IP, PDCL, PDCL2, PDCL3, PDE12, PDE1B, PDE3A, PDE3B, PDE4C, PDE4D, PDE5A, PDE6A, PDE6B,
PDE6C, PDE6G, PDE7A, PDE7B, PDE8A, PDE9A, PDGFA, PDGFB, PDGFC, PDGFD, PDGFRA, PDGFRB, PDIA2, PDIA4, PDIK1L, PDK1, PDK2, PDK3, PDK4, PDLIM1, PDLIM2, PDLIM3, PDLIM4, PDLIM5, PDLIM7,
PDPK1, PDPK2P, PDRG1, PDSS2, PDX1, PDXK, PDZD11, PDZD4, PDZD7, PDZD8, PDZD9, PDZRN3, PDZRN4, PEAK1, PEAK3, PEAR1, PEBP1, PECAM1, PEG10, PELI1, PELI2, PELI3, PELP1, PEMT, PES1,
PEX10, PEX13, PEX14, PEX19, PEX2, PEX5, PEX5L, PF4, PF4V1, PFDN2, PFDN6, PFKFB1, PFN1, PFN2, PFN3, PGAM5, PGAP1, PGF, PGGT1B, PGLYRP1, PGLYRP2, PGLYRP3, PGR, PGRMC2, PHACTR1,
PHACTR2, PHACTR3, PHAX, PHB2, PHC2, PHETA1, PHETA2, PHF1, PHF19, PHF20, PHF20L1, PHF21A, PHIP, PHKG1, PHKG2, PHLDB1, PHLDB2, PHLDB3, PHLPP2, PHOSPHO1, PHPT1, PI16, PIAS1, PIAS4, PICALM,
PICK1, PID1, PIDD1, PIF1, PIGR, PIH1D1, PIH1D2, PIK3AP1, PIK3C2A, PIK3C2B, PIK3C2G, PIK3R1, PIK3R2, PIK3R3, PIK3R4, PILRA, PILRB, PIM1, PIM2, PIM3, PIN1, PINK1, PITHD1, PITPNA, PITPNC1,
PITPNM1, PITX1, PITX3, PKD1, PKD1L1, PKDCC, PKHD1, PKHD1L1, PKMYT1, PKN1, PKN2, PKN3, PKNOX1, PKNOX2, PKP3, PKP4, PLA2G1B, PLA2G2A, PLA2G2E, PLA2G3, PLA2G4A, PLA2G4B, PLA2G4D, PLA2G4F, PLA2G5,
PLA2G6, PLAAT2, PLAAT5, PLAG1, PLAGL1, PLAGL2, PLAT, PLAU, PLB1, PLCB1, PLCB2, PLCB4, PLCD3, PLCD4, PLCE1, PLCG1, PLCG2, PLCH2, PLCZ1, PLD1, PLD2, PLEK, PLEKHA1, PLEKHA2, PLEKHA3,
PLEKHA4, PLEKHA5, PLEKHA6, PLEKHA7, PLEKHB1, PLEKHB2, PLEKHD1, PLEKHF1, PLEKHF2, PLEKHG1, PLEKHG2, PLEKHG3, PLEKHG4, PLEKHG4B, PLEKHG5, PLEKHG6, PLEKHG7, PLEKHH1, PLEKHH2, PLEKHH3, PLEKHJ1, PLEKHM1, PLEKHM3, PLEKHN1, PLEKHO1,
PLEKHO2, PLG, PLIN2, PLIN5, PLK1, PLK2, PLK3, PLK4, PLK5, PLOD1, PLOD3, PLPP3, PLPP4, PLPPR1, PLPPR2, PLPPR3, PLPPR5, PLS1, PLSCR1, PLSCR4, PLXNA1, PLXNA2, PLXNA3, PLXNA4, PLXNB1,
PLXNB2, PLXNB3, PLXND1, PML, PMVK, PNCK, PNKD, PNMT, PNPLA6, PNPLA7, POC1A, PODN, PODNL1, POGLUT2, POGLUT3, POLD1, POLD3, POLDIP2, POLDIP3, POLR1G, POLR2A, POLR2B, POLR2C, POLR2D, POLR2E,
POLR2F, POLR2G, POLR2H, POLR2I, POLR2J, POLR2K, POLR2L, POLR3C, POLR3F, POLR3H, POLR3K, POMC, POMGNT1, POMK, POP4, POPDC1, POT1, POTEC, POTED, POTEE, POTEF, POTEM, POU1F1, POU2F2, POU2F3,
POU3F1, POU3F4, POU4F3, POU5F1, POU5F2, POU6F1, POU6F2, PPARA, PPARD, PPARG, PPARGC1A, PPARGC1B, PPAT, PPBP, PPFIA2, PPFIA4, PPFIBP2, PPIF, PPIH, PPIL2, PPL, PPM1F, PPM1G, PPM1L, PPP1R12A,
PPP1R12B, PPP1R12C, PPP1R13B, PPP1R13L, PPP1R14B, PPP1R16A, PPP1R16B, PPP1R2, PPP1R27, PPP1R2B, PPP1R3B, PPP1R3D, PPP1R42, PPP1R7, PPP1R9B, PPP2CB, PPP2R1A, PPP2R2A, PPP2R2C, PPP2R3B, PPP4R1, PPTC7, PRAG1, PRAM1, PRAMEF10,
PRAMEF12, PRAMEF25, PRAMEF7, PRAMEF8, PRDM1, PRDM10, PRDM11, PRDM12, PRDM14, PRDM16, PRDM2, PRDM4, PRDM5, PRDM6, PRDM9, PRDX4, PRELP, PREX1, PREX2, PRF1, PRG2, PRICKLE3, PRKAA1, PRKAA2, PRKAB1,
PRKACA, PRKACB, PRKACG, PRKAR1A, PRKAR2B, PRKCA, PRKCB, PRKCD, PRKCE, PRKCG, PRKCH, PRKCI, PRKCQ, PRKCSH, PRKCZ, PRKD1, PRKD2, PRKD3, PRKDC, PRKG1, PRKG2, PRKN, PRKRA, PRKX, PRKY,
PRL, PRLHR, PRLR, PRMT1, PRMT2, PRMT3, PRMT5, PRMT6, PRMT7, PRND, PRNP, PROC, PROCA1, PROCR, PROK1, PROP1, PROS1, PROX1, PROZ, PRP4K, PRPF19, PRPF31, PRPF6, PRPF8, PRRC1,
PRSS1, PRSS2, PRSS21, PRSS22, PRSS23, PRSS27, PRSS29P, PRSS3, PRSS33, PRSS36, PRSS38, PRSS3P2, PRSS41, PRSS42P, PRSS45P, PRSS46P, PRSS47P, PRSS50, PRSS53, PRSS54, PRSS55, PRSS56, PRSS57, PRSS58, PRSS8,
PRTG, PRTN3, PRUNE1, PRX, PRXL2C, PSAP, PSAPL1, PSD, PSD2, PSD3, PSD4, PSEN1, PSEN2, PSG1, PSG11, PSG2, PSG3, PSG4, PSG5, PSG6, PSG7, PSG9, PSIP1, PSKH1, PSKH2,
PSMA3, PSMA4, PSMA7, PSMB1, PSMB2, PSMB3, PSMB4, PSMB5, PSMB6, PSMB7, PSMB8, PSMB9, PSMC2, PSMC3, PSMC4, PSMD1, PSMD10, PSMD11, PSMD12, PSMD2, PSMD3, PSMD4, PSMD5, PSMD8, PSMD9,
PSME1, PSME2, PSME3, PSMG1, PSMG2, PSPH, PSPN, PSRC1, PSTPIP1, PSTPIP2, PTAFR, PTBP1, PTCD1, PTCHD3, PTCRA, PTEN, PTGER1, PTGER3, PTGER4, PTGES2, PTGES3, PTGFR, PTGIR, PTGS1, PTGS2,
PTH, PTH1R, PTK2, PTK2B, PTK6, PTK7, PTP4A1, PTP4A2, PTP4A3, PTPA, PTPDC1, PTPMT1, PTPN1, PTPN11, PTPN12, PTPN13, PTPN14, PTPN18, PTPN2, PTPN20, PTPN21, PTPN22, PTPN23, PTPN3, PTPN4,
PTPN6, PTPN7, PTPN9, PTPRA, PTPRB, PTPRC, PTPRD, PTPRE, PTPRF, PTPRG, PTPRH, PTPRJ, PTPRK, PTPRM, PTPRN, PTPRN2, PTPRO, PTPRR, PTPRS, PTPRT, PTPRU, PTPRZ1, PTRHD1, PTX3, PTX4,
PVR, PWWP2A, PWWP2B, PWWP3B, PXDC1, PXDN, PXDNL, PXK, PXN, PYGO1, PYGO2, QKI, QPCTL, QSOX1, QTMAN, R3HCC1, R3HCC1L, R3HDM1, R3HDM2, R3HDM4, R3HDML, RAB10, RAB11A, RAB11B, RAB11FIP1,
RAB11FIP2, RAB11FIP3, RAB11FIP4, RAB11FIP5, RAB12, RAB13, RAB14, RAB15, RAB17, RAB18, RAB19, RAB1A, RAB1B, RAB20, RAB21, RAB22A, RAB23, RAB24, RAB25, RAB26, RAB27A, RAB27B, RAB28, RAB29, RAB2A,
RAB2B, RAB30, RAB31, RAB32, RAB33A, RAB33B, RAB34, RAB35, RAB36, RAB37, RAB38, RAB39A, RAB39B, RAB3A, RAB3B, RAB3C, RAB3D, RAB40A, RAB40AL, RAB40B, RAB40C, RAB41, RAB43, RAB44, RAB4A,
RAB4B, RAB5A, RAB5B, RAB5C, RAB6A, RAB6B, RAB6C, RAB7A, RAB7B, RAB8A, RAB8B, RAB9A, RAB9B, RABGGTA, RABIF, RABL2A, RABL2B, RABL3, RABL6, RAC1, RAC2, RAC3, RACGAP1, RACK1, RAD17,
RAD18, RAD21L1, RAD23A, RAD23B, RAD50, RAD54L2, RAF1, RAG1, RAI1, RAI14, RALA, RALB, RALBP1, RALGAPA1, RALGAPA2, RALGAPB, RALGDS, RALGPS1, RALGPS2, RAN, RANBP10, RANBP3, RANBP3L, RANBP9, RAP1A,
RAP1B, RAP1GAP, RAP1GAP2, RAP2A, RAP2B, RAP2C, RAPGEF1, RAPGEF2, RAPGEF3, RAPGEF5, RAPGEF6, RAPGEFL1, RAPH1, RAPSN, RARA, RARB, RARG, RASA1, RASA2, RASA3, RASA4, RASA4B, RASAL1, RASAL2, RASAL3,
RASD1, RASD2, RASEF, RASGEF1A, RASGEF1B, RASGEF1C, RASGRF1, RASGRF2, RASGRP1, RASGRP2, RASGRP3, RASGRP4, RASL10A, RASL10B, RASL11A, RASL11B, RASL12, RASSF1, RASSF4, RASSF5, RASSF6, RASSF7, RAVER1, RAX2, RB1,
RBAK, RBBP4, RBBP5, RBBP6, RBCK1, RBFOX1, RBL1, RBL2, RBM10, RBM14, RBM15B, RBM17, RBM19, RBM20, RBM22, RBM27, RBM34, RBM38, RBM41, RBM42, RBM44, RBM45, RBM48, RBM5, RBMS2,
RBMS3, RBMXL3, RBP1, RBP4, RBPMS, RBPMS2, RCAN1, RCAN2, RCAN3, RCN3, RCOR1, RCOR2, RCVRN, RDX, REC8, RECK, REG4, REL, RELA, RELB, RELN, REM1, REM2, REPIN1, REPS1,
REPS2, RERE, RERG, REST, RET, REXO1, REXO1L1P, REXO5, RFC1, RFC3, RFC4, RFFL, RFWD3, RFX2, RFX6, RFXANK, RGL1, RGL2, RGL3, RGL4, RGP1, RGR, RGS14, RGS16, RGS19,
RGS3, RGS4, RGS6, RGS7, RGS9, RGS9BP, RGSL1, RHBDD1, RHBDD2, RHBDD3, RHBDF1, RHBDF2, RHBDL3, RHEB, RHEBL1, RHO, RHOA, RHOB, RHOBTB1, RHOBTB2, RHOC, RHOD, RHOF, RHOG, RHOH,
RHOJ, RHOQ, RHOT1, RHOT2, RHOU, RHOV, RHPN1, RIC1, RIGI, RIMBP2, RIMBP3, RIMBP3B, RIMBP3C, RIMS1, RIMS2, RIMS3, RIMS4, RIN1, RIN2, RIN3, RINL, RIOK1, RIOK2, RIOK3, RIPK1,
RIPK2, RIPK3, RIPK4, RIT1, RIT2, RLF, RLIM, RMND5B, RNASE1, RNASE13, RNASE3, RNASE7, RNASE8, RNASE9, RNASEH2B, RNASEL, RND1, RND2, RND3, RNF10, RNF113A, RNF115, RNF121, RNF122, RNF125,
RNF126, RNF128, RNF139, RNF14, RNF144A, RNF144B, RNF145, RNF146, RNF148, RNF149, RNF151, RNF152, RNF157, RNF166, RNF167, RNF168, RNF169, RNF17, RNF181, RNF183, RNF185, RNF186, RNF187, RNF19A, RNF19B,
RNF2, RNF212, RNF215, RNF216, RNF222, RNF24, RNF25, RNF26, RNF31, RNF32, RNF38, RNF4, RNF41, RNF44, RNF5, RNF6, RNF8, ROBO1, ROBO4, ROCK1, ROCK2, ROR1, ROR2, RORA, RORB,
ROS1, RP1, RP1L1, RP2, RPA1, RPAP3, RPF1, RPGRIP1, RPGRIP1L, RPH3A, RPH3AL, RPL10, RPL13, RPL13A, RPL14, RPL24, RPL26, RPL27, RPL3, RPL35A, RPL5, RPL7, RPL9, RPP25, RPP25L,
RPP38, RPRD1A, RPRD1B, RPRD2, RPS10P5, RPS14, RPS17, RPS19, RPS25, RPS27A, RPS4Y1, RPS4Y2, RPS6, RPS6KA1, RPS6KA2, RPS6KA3, RPS6KA4, RPS6KA5, RPS6KA6, RPS6KB1, RPS6KB2, RPS6KC1, RPS6KL1, RPTN, RPTOR,
RPUSD1, RRAD, RRAGA, RRAGC, RRAS, RRAS2, RREB1, RRH, RRM2, RRP7A, RRP9, RSF1, RSKR, RSPO1, RSPRY1, RSU1, RTEL1, RTF1, RTF2, RTKN, RTN4, RTN4R, RTN4RL2, RUBCN, RUFY2,
RUFY3, RUFY4, RUNDC3A, RUNX1, RUNX1T1, RUNX2, RUNX3, RUSC1, RUSC2, RWDD4, RXFP1, RXFP2, RXFP3, RXRA, RXRB, RXRG, RYK, RYR1, S100A1, S100A7A, S1PR1, S1PR2, S1PR3, S1PR4, SACK1A,
SACK1C, SACK1E, SACK1F, SACK1G, SACK1H, SACS, SAG, SAMD1, SAMD10, SAMD11, SAMD13, SAMD14, SAMD15, SAMD4A, SAMD4B, SAMD5, SAMD7, SAMD9, SAMD9L, SAMSN1, SAMTOR, SAP18, SAP30L, SARDH, SART1,
SASH1, SASH3, SATB1, SBDS, SBF1, SBF2, SBK1, SBK2, SBK3, SBNO1, SCAF4, SCAP, SCARA5, SCARF1, SCARF2, SCGB1A1, SCIN, SCMH1, SCN10A, SCN11A, SCN1A, SCN1B, SCN2A, SCN2B, SCN3B,
SCN4A, SCN5A, SCN7A, SCN8A, SCO1, SCO2, SCPEP1, SCRIB, SCTR, SCUBE1, SCUBE2, SCUBE3, SCYL1, SCYL2, SCYL3, SDC4, SDCBP, SDCBP2, SDE2, SDF4, SDK2, SEC16B, SEC24B, SEH1L, SELE,
SELENON, SELL, SELP, SELPLG, SEMA3A, SEMA3C, SEMA3F, SEMA4A, SEMA4C, SEMA4D, SEMA4F, SEMA4G, SEMA5A, SEMA5B, SEMA6A, SEMA6B, SEMA6C, SEMA6D, SEMA7A, SENP1, SENP2, SEPHS1, SEPTIN11, SEPTIN2, SEPTIN5,
SEPTIN6, SEPTIN7, SEPTIN9, SERAC1, SERPINA1, SERPINE1, SESN2, SESN3, SET, SETD2, SETD5, SETD9, SETDB1, SEZ6, SEZ6L, SEZ6L2, SF1, SF3A1, SF3A2, SF3B2, SF3B4, SFMBT1, SFMBT2, SFN, SFPQ,
SFRP1, SFRP2, SFRP4, SFRP5, SFSWAP, SFTPC, SFTPD, SGF29, SGK1, SGK3, SGSM1, SGSM3, SGTA, SGTB, SH2B1, SH2B2, SH2B3, SH2D1A, SH2D1B, SH2D2A, SH2D3A, SH2D3C, SH2D4A, SH2D4B, SH2D5,
SH2D6, SH2D7, SH3BGR, SH3BGRL2, SH3BGRL3, SH3BP1, SH3BP2, SH3BP4, SH3D19, SH3GL1, SH3GL2, SH3GL3, SH3GLB1, SH3GLB2, SH3KBP1, SH3PXD2A, SH3PXD2B, SH3RF1, SH3RF2, SH3RF3, SH3TC1, SH3TC2, SH3YL1, SHANK1, SHANK2,
SHANK3, SHARPIN, SHB, SHBG, SHC1, SHC2, SHC3, SHC4, SHD, SHE, SHF, SHH, SHKBP1, SHOC2, SHPRH, SHROOM1, SHROOM2, SIAH1, SIAH2, SIGIRR, SIGLEC1, SIGLEC15, SIGLEC8, SIGLEC9, SIK1,
SIK2, SIK3, SIM1, SIM2, SIN3A, SIPA1, SIPA1L1, SIPA1L2, SIPA1L3, SIRPA, SIRPB1, SIRPB2, SIRT1, SIVA1, SIX1, SIX4, SIX5, SIX6, SKA1, SKA2, SKAP1, SKAP2, SKI, SKIC2, SKIC8,
SKIDA1, SKIL, SKP1, SKP2, SLA, SLA2, SLAMF1, SLAMF7, SLC11A1, SLC11A2, SLC16A3, SLC16A8, SLC17A8, SLC18A2, SLC22A23, SLC22A5, SLC24A1, SLC24A2, SLC24A3, SLC25A12, SLC25A13, SLC25A24, SLC25A41, SLC25A5, SLC26A1,
SLC26A9, SLC27A1, SLC28A1, SLC28A2, SLC2A8, SLC30A1, SLC30A2, SLC30A3, SLC30A4, SLC30A5, SLC30A7, SLC30A8, SLC34A1, SLC34A3, SLC37A4, SLC49A3, SLC4A1AP, SLC4A2, SLC4A3, SLC8A1, SLC8A2, SLC8A3, SLC9A2, SLCO4A1, SLCO4C1,
SLCO5A1, SLF1, SLIT1, SLIT2, SLIT3, SLITRK2, SLITRK4, SLK, SLMAP, SLTM, SLU7, SLX4, SMAD1, SMAD2, SMAD3, SMAD4, SMAD5, SMAD6, SMAD7, SMAD9, SMAP1, SMAP2, SMARCA5, SMARCB1, SMARCC1,
SMARCC2, SMARCD1, SMARCE1, SMC1A, SMC2, SMC3, SMG5, SMG6, SMG7, SMG9, SMN1, SMO, SMOC1, SMOC2, SMPD1, SMPD2, SMPD3, SMS, SMURF1, SMURF2, SMYD2, SMYD3, SNAI1, SNAI2, SNAI3,
SNAP91, SNCA, SNCAIP, SND1, SNED1, SNIP1, SNRNP200, SNRPD1, SNRPD2, SNRPD3, SNRPE, SNRPF, SNRPN, SNTA1, SNTB1, SNTB2, SNUPN, SNX1, SNX14, SNX15, SNX17, SNX19, SNX2, SNX20, SNX21,
SNX22, SNX24, SNX27, SNX3, SNX31, SNX32, SNX33, SNX6, SNX8, SNX9, SOAT2, SOCS1, SOCS2, SOCS3, SOCS4, SOCS5, SOCS6, SOCS7, SOD2, SORBS1, SORBS2, SORBS3, SOS1, SOS2, SOST,
SOWAHB, SOWAHC, SOX10, SOX11, SOX12, SOX13, SOX15, SOX17, SOX18, SOX2, SOX21, SOX30, SOX5, SOX6, SOX8, SOX9, SP1, SP100, SP110, SP140L, SP2, SP4, SP6, SPACA3, SPACA4,
SPACA5, SPARC, SPAST, SPATA13, SPATA21, SPDEF, SPECC1, SPEN, SPHK1, SPI1, SPIN2A, SPIN2B, SPIN3, SPIN4, SPINK2, SPINK5, SPINK6, SPINK7, SPINK8, SPINT1, SPINT2, SPINT3, SPMAP2, SPMIP6, SPOCK2,
SPP1, SPP2, SPRED1, SPRED2, SPRED3, SPRR2A, SPRY1, SPRY2, SPRYD3, SPRYD7, SPSB1, SPSB3, SPSB4, SPTA1, SPTAN1, SPTB, SPTBN1, SPTBN2, SPTBN4, SPTBN5, SQSTM1, SRC, SRCAP, SRCIN1, SRF,
SRGAP1, SRGAP2, SRGAP2C, SRGAP3, SRI, SRL, SRMS, SRP14, SRP54, SRPK1, SRPK2, SRPRB, SRPX2, SRRM1, SRRT, SRSF1, SRSF10, SRSF12, SRSF5, SRSF6, SRSF7, SRSF9, SS18, SSC4D, SSC5D,
SSH1, SSH2, SSPOP, SSRP1, SSTR2, SSTR3, SSTR4, SSTR5, ST13P4, ST14, ST7, ST7L, STAB1, STAB2, STAC, STAC2, STAC3, STAM, STAM2, STAMBP, STAP1, STAP2, STAR, STARD10, STARD13,
STARD3, STARD7, STAT1, STAT2, STAT3, STAT4, STAT5A, STAT5B, STAT6, STAU1, STIM1, STIM2, STK11, STK11IP, STK16, STK17B, STK24, STK25, STK26, STK3, STK31, STK32A, STK32B, STK32C, STK33,
STK35, STK36, STK38, STK38L, STK39, STK4, STK40, STKLD1, STMN1, STMN2, STMN3, STMN4, STN1, STON1, STRADA, STRADB, STUB1, STX11, STX12, STX16, STX17, STX2, STX3, STX4, STX7,
STXBP1, STXBP4, STXBP6, STYK1, STYX, STYXL1, STYXL2, SUGP1, SUMO1, SUMO2, SUMO3, SUMO4, SUN1, SUN3, SUPT16H, SUPT5H, SUPT6H, SUSD1, SUSD4, SUSD6, SUV39H1, SUV39H2, SVIL, SYAP1, SYDE1,
SYK, SYN1, SYN3, SYNCRIP, SYNE2, SYNE3, SYNGAP1, SYNJ1, SYNJ2, SYNJ2BP, SYNPO, SYNPO2, SYNPO2L, SYT1, SYT12, SYT14, SYT14P1, SYT15, SYT16, SYT2, SYT4, SYT5, SYT7, SYT8, SYT9,
SYTL1, SYTL2, SYTL4, SYVN1, TAAR5, TAB1, TAB2, TAB3, TACR1, TACR2, TACR3, TADA2A, TAF1, TAF11, TAF12, TAF15, TAF1L, TAF3, TAF4, TAF4B, TAF5, TAF6, TAF6L, TAF8, TAF9,
TAF9B, TAGAP, TAL1, TAMALIN, TANC1, TANC2, TANGO6, TAOK2, TAOK3, TAP1, TAP2, TAPBP, TARBP2, TAX1BP3, TBC1D20, TBC1D24, TBC1D8, TBCA, TBCB, TBCE, TBCK, TBK1, TBL1X, TBL3, TBP,
TBPL2, TBX1, TBX15, TBX18, TBX20, TBX3, TBX4, TBX5, TBX6, TC2N, TCAP, TCEA1, TCERG1L, TCF3, TCF7L2, TCHHL1, TCIRG1, TCL1B, TCN2, TCP1, TDRD1, TDRD15, TDRD3, TDRD5, TDRD6,
TDRD7, TDRKH, TEAD1, TEAD2, TEAD3, TEAD4, TEC, TECPR1, TECPR2, TECR, TECRL, TECTA, TECTB, TEK, TENM1, TENM3, TENM4, TENT4A, TEP1, TERF1, TERF2, TERF2IP, TERT, TES, TESK2,
TEX101, TEX14, TEX15, TEX264, TEX47, TEX9, TFAM, TFAP4, TFCP2L1, TFF1, TFG, TFPI, TFR2, TFRC, TGFA, TGFB1, TGFB1I1, TGFB3, TGFBI, TGFBR1, TGFBR2, TGFBR3, TGFBRAP1, TGIF1, TGIF2,
TGM1, TGM2, TGM3, TGM4, TGM5, TGM7, TH, THAP3, THAP4, THAP8, THAP9, THBD, THBS1, THOC1, THOC3, THOC6, THPO, THRA, THRB, THSD4, THSD7A, THSD7B, THY1, TIAM1, TIAM2,
TICAM1, TICRR, TIE1, TIFA, TIGIT, TIMM44, TIMM50, TIMP2, TIMP4, TIPARP, TIPE3, TIRAP, TJP1, TJP2, TJP3, TLDC2, TLE5, TLK1, TLK2, TLN1, TLN2, TLNRD1, TLR1, TLR10, TLR2,
TLR3, TLR4, TLR5, TLR6, TLR7, TLR8, TLR9, TLX2, TMED8, TMEFF2, TMEM102, TMEM141, TMEM185A, TMEM25, TMEM53, TMEM62, TMIGD1, TMIGD2, TMOD1, TMOD3, TMOD4, TMPO, TMPRSS11A, TMPRSS11B, TMPRSS11D,
TMPRSS11F, TMPRSS12, TMPRSS13, TMPRSS15, TMPRSS4, TMPRSS6, TMPRSS7, TMPRSS9, TMTC4, TMUB1, TMUB2, TMX1, TMX2, TMX4, TNF, TNFAIP1, TNFRSF10A, TNFRSF10B, TNFRSF11A, TNFRSF11B, TNFRSF14, TNFRSF18, TNFRSF19, TNFRSF1A, TNFRSF8,
TNFSF10, TNFSF11, TNFSF13B, TNFSF14, TNFSF15, TNIK, TNK1, TNK2, TNKS, TNKS2, TNNI1, TNNI2, TNNI3, TNNI3K, TNRC18, TNRC6A, TNRC6C, TNS1, TNS2, TNS3, TNS4, TNXB, TOB2, TOGARAM2, TOLLIP,
TOM1, TOM1L1, TOM1L2, TOMM34, TONSL, TOP1, TOP2A, TOPAZ1, TOR1A, TOR1B, TOR2A, TOR3A, TOX, TOX2, TOX3, TOX4, TP53, TP53BP2, TP53RK, TP63, TP73, TPBG, TPGS2, TPM1, TPP1,
TPPP, TPSAB1, TPSB2, TPSD1, TPSG1, TPT1, TPTE, TRADD, TRAF1, TRAF2, TRAF3, TRAF3IP2, TRAF4, TRAF5, TRAF6, TRAF7, TRAFD1, TRAT1, TREML1, TRERF1, TRHR, TRIB1, TRIB2, TRIB3, TRIM11,
TRIM13, TRIM14, TRIM15, TRIM16, TRIM17, TRIM2, TRIM21, TRIM23, TRIM24, TRIM25, TRIM27, TRIM28, TRIM3, TRIM31, TRIM35, TRIM36, TRIM38, TRIM4, TRIM40, TRIM42, TRIM45, TRIM46, TRIM47, TRIM5, TRIM50,
TRIM54, TRIM56, TRIM58, TRIM6, TRIM65, TRIM66, TRIM67, TRIM71, TRIM72, TRIM8, TRIM9, TRIO, TRIOBP, TRIP10, TRIP6, TRMO, TRMT61A, TRPA1, TRPC1, TRPC4, TRPC6, TRPM1, TRPM3, TRPV2, TRPV4,
TRPV5, TRPV6, TSC1, TSC2, TSEN54, TSG101, TSHR, TSKU, TSNARE1, TSPAN1, TSPAN11, TSPAN12, TSPAN14, TSPAN15, TSPAN17, TSPAN18, TSPAN3, TSPAN32, TSPAN33, TSPAN4, TSPAN5, TSPAN6, TSPAN7, TSPEAR, TSPY2,
TSPYL1, TSPYL2, TSPYL3, TSPYL4, TSPYL5, TSPYL6, TSR1, TSSK1B, TSSK2, TSSK3, TSSK4, TSSK6, TTBK1, TTBK2, TTC1, TTC17, TTC21B, TTC24, TTC28, TTC31, TTC4, TTC7A, TTF1, TTF2, TTK,
TTLL1, TTLL10, TTLL12, TTLL13, TTLL2, TTLL3, TTLL4, TTLL5, TTLL9, TTN, TTR, TUB, TUBA1A, TUBA1B, TUBA1C, TUBA4A, TUBA8, TUBAL3, TUBB, TUBB1, TUBB2A, TUBB2B, TUBB3, TUBB4A, TUBB4B,
TUBB6, TUBB8, TUBG1, TUBGCP2, TULP1, TULP2, TULP3, TULP4, TUSC3, TUT4, TWF1, TWF2, TWNK, TXK, TXN, TXN2, TXNDC12, TXNDC2, TXNDC8, TXNIP, TXNL1, TXNL4A, TYK2, TYRO3, TYSND1,
UACA, UBA6, UBAC1, UBAC2, UBALD2, UBASH3B, UBB, UBC, UBD, UBE2A, UBE2B, UBE2C, UBE2D1, UBE2D3, UBE2G2, UBE2H, UBE2I, UBE2J1, UBE2J2, UBE2L3, UBE2M, UBE2N, UBE2O, UBE2R2, UBE2S,
UBE2V1, UBE3A, UBE3B, UBE3C, UBFD1, UBL4A, UBL4B, UBL5, UBL7, UBN1, UBOX5, UBQLN1, UBQLN2, UBQLN3, UBQLN4, UBR1, UBR2, UBR3, UBR4, UBTD1, UBTD2, UBXN1, UBXN10, UBXN11, UBXN2A,
UBXN2B, UBXN7, UCKL1, UCN, UEVLD, UFD1, UGGT1, UGT1A1, UGT1A6, UHMK1, UHRF1, UHRF2, ULK1, ULK2, ULK3, ULK4, UMODL1, UNC119, UNC119B, UNC13A, UNC13B, UNC13C, UNC13D, UNC45A, UNC45B,
UNC5A, UPK1A, UQCRC1, UQCRFS1, UQCRFS1P1, URI1, URM1, UROS, USF1, USF2, USH1C, USH1G, USP10, USP11, USP12, USP14, USP16, USP2, USP22, USP25, USP26, USP27X, USP29, USP3, USP33,
USP36, USP39, USP4, USP44, USP46, USP48, USP5, USP51, USP7, USP8, USP9X, USP9Y, UTP23, UTP4, UTP6, UTS2R, UTY, VAC14, VAPA, VAPB, VARS1, VASH1, VASN, VAV1, VAV2,
VAV3, VAX1, VCAM1, VCL, VCP, VCPIP1, VDAC1, VDR, VEGFA, VEGFB, VEGFC, VEPH1, VHL, VIL1, VILL, VIM, VIPR2, VKORC1, VLDLR, VMO1, VN1R17P, VN1R2, VN1R4, VN1R5, VPS26C,
VPS28, VPS4B, VPS50, VPS54, VRK1, VRK2, VRK3, VSIG1, VSIG10, VSIG2, VSIG4, VSIR, VSNL1, VSTM2B, VSTM2L, VSTM4, VSX1, VSX2, VTA1, VTN, VWA1, VWA2, VWA5B1, VWA5B2, VWC2,
VWCE, VWDE, VWF, WAS, WASF1, WASF2, WASF3, WASL, WBP11, WBP2, WBP2NL, WDFY4, WDHD1, WDR1, WDR11, WDR17, WDR18, WDR19, WDR25, WDR33, WDR37, WDR4, WDR43, WDR44, WDR45,
WDR47, WDR48, WDR55, WDR59, WDR6, WDR62, WDR64, WDR7, WDR70, WDR72, WDR76, WDR77, WDR86, WDR87, WDR89, WDTC1, WEE1, WEE2, WFDC11, WFDC8, WFIKKN1, WFIKKN2, WFS1, WHAMM, WHRN,
WIPF1, WIPI2, WIZ, WNK1, WNK2, WNK3, WNK4, WNT1, WNT10A, WNT4, WNT5A, WNT7A, WRAP53, WSB2, WSCD2, WT1, WTIP, WWC1, WWC2, WWOX, WWP1, WWP2, XCL2, XCR1, XPO1,
XRCC1, XRCC4, XRCC5, XRCC6, XRN2, XRRA1, XYLT1, YAP1, YBX2, YBX3, YEATS4, YES1, YOD1, YTHDC1, YTHDF1, YWHAB, YWHAE, YWHAG, YWHAH, YWHAQ, YWHAZ, YY1, YY2, ZAN, ZAP70,
ZBED2, ZBED3, ZBTB17, ZBTB18, ZBTB24, ZBTB26, ZBTB32, ZBTB33, ZBTB35, ZBTB38, ZBTB40, ZBTB45, ZBTB46, ZBTB47, ZBTB7C, ZC3H10, ZC3H7A, ZC3H7B, ZC3HAV1, ZCWPW1, ZCWPW2, ZDHHC13, ZDHHC17, ZEB1, ZEB2,
ZER1, ZFAND2B, ZFP1, ZFP2, ZFP28, ZFP3, ZFP36L2, ZFP37, ZFP41, ZFP42, ZFP64, ZFP69B, ZFP90, ZFP91, ZFP92, ZFPL1, ZFPM1, ZFPM2, ZFR2, ZFTRAF1, ZFX, ZFY, ZFYVE1, ZFYVE16, ZFYVE21,
ZFYVE28, ZFYVE9, ZGPAT, ZIC3, ZIC5, ZIK1, ZIM3, ZKSCAN2, ZKSCAN4, ZMAT1, ZMYM2, ZMYND11, ZMYND15, ZMYND19, ZMYND8, ZNF106, ZNF112, ZNF114, ZNF12, ZNF132, ZNF133, ZNF134, ZNF135, ZNF137P, ZNF142,
ZNF148, ZNF154, ZNF155, ZNF157, ZNF16, ZNF160, ZNF169, ZNF17, ZNF175, ZNF18, ZNF180, ZNF185, ZNF189, ZNF19, ZNF197, ZNF202, ZNF205, ZNF212, ZNF213, ZNF214, ZNF215, ZNF221, ZNF224, ZNF226, ZNF227,
ZNF230, ZNF233, ZNF234, ZNF235, ZNF236, ZNF239, ZNF24, ZNF248, ZNF25, ZNF251, ZNF256, ZNF26, ZNF260, ZNF263, ZNF264, ZNF268, ZNF275, ZNF280A, ZNF280B, ZNF280C, ZNF280D, ZNF283, ZNF285CP, ZNF286A, ZNF286B,
ZNF287, ZNF3, ZNF304, ZNF311, ZNF316, ZNF329, ZNF331, ZNF333, ZNF334, ZNF335, ZNF337, ZNF33A, ZNF34, ZNF341, ZNF345, ZNF347, ZNF354A, ZNF362, ZNF366, ZNF384, ZNF391, ZNF396, ZNF407, ZNF408, ZNF41,
ZNF414, ZNF415, ZNF416, ZNF417, ZNF418, ZNF419, ZNF423, ZNF425, ZNF426, ZNF436, ZNF438, ZNF44, ZNF440, ZNF442, ZNF445, ZNF446, ZNF449, ZNF45, ZNF467, ZNF468, ZNF471, ZNF479, ZNF48, ZNF480, ZNF483,
ZNF485, ZNF487, ZNF490, ZNF496, ZNF497, ZNF500, ZNF501, ZNF507, ZNF510, ZNF513, ZNF514, ZNF516, ZNF517, ZNF518A, ZNF521, ZNF524, ZNF526, ZNF527, ZNF529, ZNF530, ZNF532, ZNF534, ZNF540, ZNF544, ZNF546,
ZNF550, ZNF551, ZNF554, ZNF555, ZNF556, ZNF557, ZNF558, ZNF559, ZNF560, ZNF563, ZNF565, ZNF568, ZNF572, ZNF573, ZNF574, ZNF575, ZNF576, ZNF577, ZNF578, ZNF580, ZNF581, ZNF582, ZNF584, ZNF585B, ZNF586,
ZNF587, ZNF592, ZNF593, ZNF594, ZNF599, ZNF600, ZNF605, ZNF606, ZNF607, ZNF611, ZNF614, ZNF615, ZNF616, ZNF619, ZNF623, ZNF624, ZNF625, ZNF629, ZNF639, ZNF644, ZNF648, ZNF649, ZNF652, ZNF653, ZNF658B,
ZNF660, ZNF662, ZNF665, ZNF667, ZNF668, ZNF670, ZNF671, ZNF672, ZNF674, ZNF675, ZNF677, ZNF681, ZNF683, ZNF687, ZNF689, ZNF69, ZNF692, ZNF7, ZNF705F, ZNF709, ZNF711, ZNF717, ZNF721, ZNF73P, ZNF746,
ZNF75A, ZNF75D, ZNF761, ZNF764, ZNF768, ZNF77, ZNF771, ZNF773, ZNF774, ZNF775, ZNF777, ZNF778, ZNF781, ZNF785, ZNF786, ZNF787, ZNF791, ZNF792, ZNF793, ZNF8, ZNF80, ZNF814, ZNF816, ZNF823, ZNF826P,
ZNF831, ZNF833P, ZNF835, ZNF836, ZNF837, ZNF840P, ZNF846, ZNF850, ZNF852, ZNF853, ZNF879, ZNF880, ZNF883, ZNF888, ZNF92, ZNHIT1, ZNHIT2, ZNRF1, ZP2, ZSCAN10, ZSCAN12, ZSCAN20, ZSCAN25, ZSCAN29, ZSCAN30,
ZSCAN31, ZSCAN32, ZSCAN4, ZSCAN5A, ZSCAN5DP, ZSCAN9, ZW10, ZYG11A, ZYX
